Gene list: PMC4808020-oncotarget-07-0593-s003.xls-U373 Vs NHA Down-Reg-GeneSymbol
Species: Homo sapiens
Database: Enrichr library Rummagene signatures
Study: PMC4808020
Set type: gene sets mined from supplementary tables of open-access papers
Resource: https://rummagene.com/

Labelled down (308):
ZSCAN18, NTM, ADGRL2, FZD2, COPZ2, PYCARD, SHROOM2, CPE, CITED2, COL8A1, COL3A1, NAP1L3, CELF2, CXCL6, ZMAT3, NYNRIN, SEPTIN11, SYNE3, AGTR1, SCN9A, CEMIP, TSPYL5, ZFPM2, CLSTN2, KRT18,
NLRP2, LDHA, APOBEC3H, LRRC17, SOX11, GPRC5A, TMEM35A, WNT5B, MAGEH1, BMP2, FARP1, NREP, KCNK2, BDNF, PDGFRB, FOXD1, DLC1, SIX3, CDO1, AEBP1, DNAJC15, CAPG, VGLL3, CRHBP, SLC14A1,
COL5A1, FOXF1, BGN, CXCL12, STC2, MAFB, CPA3, PPM1H, NPR3, CDKN2A, CDH10, PXDN, CORO2B, RPS6KA2, ADAMTS1, COLEC12, CCND2, IGFBP4, ZNF423, HSPG2, CHRDL1, LTBP2, CHST15, PCOLCE, NOX4,
PTK7, GALNT6, KRT19, CLDN1, MICAL2, NUDT11, ANPEP, MN1, FABP5P3, NDN, ZIC1, SCG5, LXN, KCNJ13, CSPG4, ACTA2, LPAR1, FBLN1, KISS1, CLDN11, SFRP1, THBS3, DCN, PLTP, CD248,
MFAP5, LOXL1, NETO2, COL1A1, NID2, TBC1D19, CXCL1, FABP5, FERMT2, PTX3, XYLT1, ACKR3, COL4A1, APOBEC3G, APOBEC3D, SMAD7, PDE5A, FBLN2, PAPPA, SEZ6L2, ZNF329, DZIP1, FKBP11, MIF, CLEC3B,
PLPP3, TAGLN, SYNPO, EXT1, TMSB15A, DSP, CYTL1, NUDT10, RNF128, CD200, CYBA, MMP2, LHX2, EPS8L2, LBH, CXCL2, SYNC, HTATIP2, DAB2, CFH, SALL2, DBN1, IGFBP3, RCN3, SUSD5,
SRGN, PTPRM, BASP1, FSTL1, RAB11FIP1, DKK2, POSTN, INHBA, INPP4B, ARMCX2, MXRA8, EFS, FBLN5, BMP4, HSPB6, TRHDE, CAVIN3, SYNDIG1, F2RL2, ARMCX1, GPR37, SPINT2, PALLD, LMOD1, ANXA6,
APOBEC3F, APOBEC3B, PRSS12, HSPA1A, CYP1B1, OXTR, CD24, IFITM3, ECM1, CREB3L1, TFPI2, HACD1, SSPN, PDPN, SERPINH1, MLPH, CNN1, F2RL1, PSTPIP2, EVL, FBN1, PERP, LIMA1, ME1, BEX1,
TIMP3, CRISPLD2, SECTM1, NBL1, FLVCR2, HMGA2, GPX7, ATP1A2, BDH2, GDF5, QPCT, TNS1, LAMB1, GALC, G0S2, EDNRA, IGF2BP3, RBP1, GAS6, CXCL3, ADGRL4, FHL1, TNFRSF10C, SIGMAR1, IFITM2,
BEX4, THBS1, RIOX1, EFEMP2, DCHS1, PAMR1, INHBE, CHFR, MFAP2, MFGE8, MICOS10-NBL1, BEX2, MEST, COL16A1, RGS5, MYL9, PCDH7, PGAP4, ENPP2, TNFRSF10B, RFTN1, LDB2, OLFML3, IER3, CFHR2,
ASS1, WNT5A, TRIM58, SMURF2, COL4A2, SLITRK5, GREM1, PCOLCE2, NLRP7, FLNC, CFHR1, TNFRSF10A, ADM, PTGER2, TGFB1I1, CDKN1A, TNFRSF11B, MAP3K7CL, ADAMTS5, ADGRA2, DSC3, DAPK1, CAND2, PRR16, LUM,
PLA2G4A, FN1, LOX, ALDH2, FAF1, TNFRSF10D, CXCL5, PLCB4, CPA4, MARCKSL1, DDAH2, PDLIM1, GDF10, COL6A3, COL8A2, SERPINF1, MFAP4, RGS4, PLIN2, NGF, DAAM2, NINL, TM6SF1, FBN2, FAP,
AHR, PTGIS, ABAT, ZNF185, LTBP1, SPON2, TPM2, TPM1
